# Paratyphoid Fever

Organism: Homo sapiens
Source: Harmonizome dataset HuGE Navigator Gene-Phenotype Associations
Set type: phenotype
Association: gene-phenotype associations by automated GWAS curation
Measurement: genetic association by text-mining

A primary bacterial infectious disease that results_in infection located_in intestine, has_material_basis_in Salmonella enterica subsp enterica serovar Paratyphi A, B or C, which are transmitted_by ingestion of contaminated food. The infection has_symptom fever, has_symptom headache, has_symptom abdominal pain, has_symptom malaise, has_symptom anorexia, has_symptom constipation, has_symptom rosy spots on the central body, has_symptom non productive cough (in early stage of illness), has_symptom bradycardia, and has_symptom hepatosplenomegaly. (Human Disease Ontology, DOID_3055)

Genes (11):
IL1R1, CASP1, PRKN, CRP, IL1A, TNF, IFNG, IL12B, IL1B, IFNGR1, TNFRSF1A
